Organism: Saccharomyces cerevisiae
Source: YeastEnrichr library GO Cellular Component 2018
Set type: genes annotated to a Gene Ontology cellular component

Genes (9):
- BOS1 (Bos1p)
- SLM4 (Slm4p)
- GTR1 (Rag GTPase GTR1)
- MEH1 (Meh1p)
- CDC50 (aminophospholipid translocase regulatory protein CDC50)
- GTR2 (Gtr2p)
- VTI1 (v-SNARE protein VTI1)
- VPS36 (ESCRT-II subunit protein VPS36)
- LTV1 (ribosome biogenesis protein LTV1)

Set: late endosome membrane (GO:0031902)
